Transcription factor: ZNF529 (zinc finger protein 529)
Species: Homo sapiens
Database: ChEA3 tissue library, upper GI
Content: genes co-expressed with the factor in samples of this tissue

Co-expressed genes (300):
RPL5P12, MBLAC1, TSPAN16, SNAPC1, CPB2, TRIM46, SLC5A10, RPL29P3, RP11-763B22.3, DSTNP1, TNFRSF6B, PARP16, WDR70, MIA2, SLC2A11, CROCCP3, IL12A, RP1-179N16.3, AC007790.4, RP11-1348G14.1, SUCLG2P2, OLA1P3, RBM11, PKD2L2, CACNG8,
HAUS6, RPL21P110, LUC7L3, HMGN1P10, CHL1, RP11-345K20.2, MTCO1P42, CXXC1P1, CAMK2N2, ATP5MC2P1, POLN, PPP1R8P1, SNCAIP, TCEAL3, ST7, MEIOC, CDH2, RPS2P39, FZD3, ZNF532, FAM186A, ADAMTS7, PGBDF, UBE2CP1, RPS14P8,
AC025335.1, CFAP418, SLC68A1, PDE2A, THAP8, DIRC1, AZU1, RP11-449H3.1, RP11-196G11.1, RP11-481A20.10, ZNF785, SKA2, SLC18A3, FGFBP2, AP005901.1, RP11-476B13.2, OAZ3, RP11-177B4.1, RPS21P4, RP11-161H23.10, PABPC1P4, ING4, KCNN3, AC004754.3, STX1A,
RAB39B, ELP2, GABRB3, AP4B1, ADRB3, INHCAP, DENND2A, ZC3H6, GPR63, PKIA, SLC24A5, ERLEC1, GRAMD1B, RP11-145E5.5, PGAM2, CSPG4P12, SLIT1, SH2D6, ART4, ZBTB49, PLA2G15, NCOR1P1, E2F3P2, MEI4, PLGLA,
PNISR, PLGLB2, YTHDF2P1, EEF1A1P15, CXCR5, ZNF781, MGAT4D, ANKRD62, SREK1IP1, RPL23AP48, UTP11, TPTE2P1, LY6G6E, B3GNT9, GRIA2, OR1J1, NTN5, RRN3P1, CRHBP, TLCD3B, RP11-275I14.2, OSTN, ZNF608, AKTIP, FAM153B,
RPS7P15, ZNF202, ATP8B3, MCRIP2P1, SIAH1, CPED1, ANKRD30A, ZNF677, NUDT3, UVSSA, MKRN5P, SPRY3, BDNF, ZNF248, RP11-562I5.1, ROBO2, YTHDC1, ASRGL1, RPL36AP13, SLC4A8, RPSAP52, SNU13, HOXA7, RRP15, PAH,
PNMA6A, MTX2, SMIM2, ZNF550, ZSCAN9, ZNF626, COL26A1, RP11-1023L17.1, PUM3, FAM151B, U2AF1L4, CBR4, CCDC68, PKN2, GBGT1, TIMM23B, AGAP4, MMP21, NBPF9, GANC, DOC2A, ZNF345, CDK14, ZDHHC17, SLC13A4,
BIVM, CCNJL, RP11-308D16.2, NXPH4, PSPN, RSU1P2, CTD-2533K21.1, PHB1P19, RPL38, SPRYD4, MTHFD2L, RP11-47G4.1, TSPYL5, TPT1P5, TZMP1, ABHD1, FSD1, CLK1, RPL23AP61, AC111200.2, FBXL20, STOX2, LAMTOR5P1, RP11-1029F8.1, RASGRP3,
PCDH17, DNAJB4, RPAIN, FGF20, TOMM22, ZEB2, GTF2IP1, RARB, OR4A14P, SPOP, ADAM3A, PTPRG, RBMS2, COX16, RP4-756H11.5, SPATA2P1, FIP1L1, SOHLH2, RP3-522D1.2, ZNF525, KCNIP4, C2orf92, FAM86GP, RP4-728D4.3, AQP11,
PTN, RPS4XP19, DMXL2, CCDC180, HPSE, PSPC1, LRRC17, RPL21P18, TOGARAM1, ZNF805, ZNF501, ADAM28, ARMH4, UBL5, HOXA4, EIF2B4, FXYD6, MAGI2, RNF7, LRRC7, NKAP, RP11-29H23.5, RUNDC3B, TNFRSF11B, ZNF322,
CCNYL2, HSD11B1L, MAP3K12, RP11-139K1.2, FRG2C, BBS4, ZSWIM3, CHGB, GALNT11, TMEM145, SH3BP5, ZSCAN12, RP11-597G23.1, RPL23AP55, IFI27L1, JAZF1, USP3, ZCCHC4, TMPRSS7, RP1-281H8.3, RPL34, PRKD1, AC068724.1, ZNF716, RP11-92K2.2,
RBM39, TARS3, BRD3OS, KIAA1549L, RP11-548H18.2, RADX, DLX6, CEP164P1, ZNF20, RP11-21G15.1, NOP56P2, CTB-167G5.6, TMF1, IL21R, RP11-844P9.2, NFIB, CTD-3105H18.18, NACAD, WDR83, RPS25, NKAIN4, C5orf63, ATF7, ACSL6, RP3-403A15.1
